# inulin catabolic process

Organism: Saccharomyces cerevisiae S288C
Source: Gene Ontology annotations
Aspect: biological process
Evidence codes: IDA direct assay

The chemical reactions and pathways resulting in the breakdown of inulin.

Genes annotated directly (1):
- SUC2 (beta-fructofuranosidase SUC2): involved in, IDA PMID:23104410

Identifier: GO:1902927
Synonyms: inulin breakdown; inulin catabolism; inulin degradation
Parent terms: is a fructan catabolic process
